HP_ABNORMAL_URINE_CHLORIDE_CONCENTRATION
Homo sapiens, MSigDB 2026.2.Hs, Human Phenotype Ontology

Abnormal urine chloride concentration. An abnormal concentration of chloride in the urine. [HPO_CONTRIBUTOR:Eurenomics_fschaefer]

Exact source: HP:0012600

Members (5):
- BSND (barttin CLCNK type accessory subunit beta)
- CLCNKA (chloride voltage-gated channel Ka)
- CLCNKB (chloride voltage-gated channel Kb)
- KCNJ1 (potassium inwardly rectifying channel subfamily J member 1)
- SLC12A1 (solute carrier family 12 member 1)
